Relations of Homo sapiens ZNF581 in MSigDB transcription factor motif sets, through Pathway Commons

ZNF581 has its expression controlled by FOXF2; FOXO4.